# UAAAGCU

Organism: Mus musculus
Source: miEAA, miRBase Seed family mature

microRNAs (1):
mmu-miR-9-3p
